GO term: regulation of resting membrane potential
Species: Macaca mulatta
Database: Gene Ontology annotations
Description: Any process that modulates the establishment or extent of a resting potential, the electrical charge across the plasma membrane, with the interior of the cell negative with respect to the exterior. The resting potential is the membrane potential of a cell that is not stimulated to be depolarized or hyperpolarized.
Identifier: GO:0060075
Synonyms: regulation of resting potential
Parent terms: is a regulation of membrane potential
Aspect: biological process
Evidence codes: IEA electronic annotation

Genes annotated directly: involved in, IEA (5):
CLCN2, KCNK1, KCNK13, KCNK9, TREM2
